Organism: Homo sapiens
Source: GTRD 20.06 (part 3 of 5)
Method: at least one ChIP-seq meta-cluster of the factor in the promoter, -1000 to +100 bp from the transcription start site

Bound genes, continued:
ENSG00000273674 RAB9A TMEM86B CCDC33-AS1 GGT7 RPL11 STK33 AHSA2P KIF4A UGGT2 MBD1 LINC00911 FZR1 IRF3 RNF125 LINC01589 BCKDHA DNAAF8 ENSG00000251484 MRPS18C MRPS11 STXBP2 EIF4E2 EXOC4 EFHD2
SNRPD2 CSNK1E LINC01559 PRECSIT RNF187 MICU3 AC021242.3 LOC101927468 COL9A2 FLOT2 TBCC TIAM1 ENSG00000236420 NOP56 AL691482.3 PRSS23 DPY19L2 PNKD CPNE4 AC021146.12 STMN1 CXXC1P1 ENSG00000214807 SULT2B1 AL365356.4
CYB561A3 FLJ46284 UBALD2 SH3PXD2B MIR4705 CAP1 PTGES2-DT CRYM MPND WHSC1L2P MTX1 LINC01567 TMOD2 DUSP10 KDM6A EIF2A RN7SKP174 MMS19 KANTR AC018521.4 NASP ENSG00000280284 VWC2L GALNS SMARCD3
UBE2Q1 DENND5B LUC7L2 MED10 AC091987.1 CEBPB-AS1 CLASP2 KCNH1 TUBE1 RNVU1-33 C8G NEFL KRTAP5-4 CENPO JMY MIR124-2HG PPIL4 CORO6 ZNF793-AS1 DAB2IP DHX36 ENSG00000196741 CYP2A6 NRXN1-DT EEF1B2
OARD1 ENSG00000272556 LAMC1 PUS7L CUL3 ENSG00000197376 GABRB2 MSH5 STAG1-DT MACIR FBXW7 MIR4259 R3HDM1 ADGRL4 DDX52 BCR CEROX1 ARRB2 DMXL1 MRPL4 CLIC1 TTLL9 AC092653.1 DPM2 UNC13B
BAIAP2-DT VRK2 SRGAP3-AS2 CYP46A1 ERICH6 MYO5A ENSG00000267658 LRRC51 NXN ENSG00000240520 RLIM UBE2V1 ITGA7 ENSG00000230955 GADD45A C5orf52 MAP3K4-AS1 ENSG00000231991 ATP6V0C SLC39A11 FBXO32 KLF15 DCPH1 FAM86C1P PARL
SARM1 ENSG00000253181 IRAK3 ENSG00000267852 HTR3A DDA1 CYB5R1 CD109 DNAJC9-AS1 AC093726.2 KCNS3 AP001893.3 DPM1 AURKAIP1 NDST2 ENSG00000259579 AC003101.2 ENSG00000216331 TAF5L AC009108.3 ERI2 LOC124900554 FRRS1L BBS12 RALGPS1
QSOX1 ZNF165 ENSG00000250770 AC034102.3 ZNF800 ENSG00000275645 ENSG00000270612 USP8 AL392046.1 DYNLT4 TRIM27 DCAF4 HYAL1 CTSA ACTL6B AL021878.2 RNVU1-4 POLK RPS3AP53 CUEDC1 UNC79 QTRT1 PSME2P2 ADGB-DT SLC36A4
ANO6 IGFBP2 MGAT2 MTMR12 LPCAT2 SCO1 ENSG00000278292 CEP63 UIMC1 SYN2 MRRF NFATC2IP LINC01728 SMIM26 AC090607.5 AUNIP NKX2-1 ADAM12 ENSG00000257355 RNU6-973P DDX19A-DT AL132671.1 ENSG00000258752 GUSB EXOC3L4
HELLS INPP5K ENSG00000249332 ENSG00000188002 ENSG00000266904 AC097532.2 OSGIN2 CDK2 AC011824.1 RPH3AL ENSG00000249846 CLTB TSPAN33 ZNF391 SEPTIN11 ENSG00000272662 DHRS13 ARPP21 TRAK1 CSTP1 DARS1-AS1 ETV3 SLC15A2 EDA2R C1orf159
OLA1 RAB11FIP4 PPEF1 ENSG00000229131 ENSG00000188850 SLC35A5 PSMD2 TMED7-TICAM2 LINC02897 C1GALT1 TMX2 SMARCC2 CYB5A MAP3K9-DT ZFAS1 COG2 CROCCP2 PTPDC1 SLC22A12 CHMP4B RFX1 GLT8D2 CREG2 CTNNBIP1 ENSG00000256540
PLAC9 MDH1 MIR6080 ATXN10 SFMBT2 GLCCI1 AL031848.2 LNCOG SDSL ENSG00000281311 RNASEH1 EPM2AIP1 RPL32P26 CCDC195 LAMTOR5 POLD4 ABL1 ENSG00000233858 MORC2 AC005696.1 MOGS ZC3H15 NAPGP1 RN7SL443P VGLL3
SNAP91 EXPH5 RTN4RL2 ENSG00000233723 ZNF618 ENSG00000229249 TIMD4 SNORA24B PPARD TMEM38B TMEM176B WNK2 AMOTL1 LINC01825 CPXM2 AL035404.2 FAM168A LINC02518 FANCB DRC10 CHRNA5 AC103952.1 SCN3B NFX1 UGT3A1
GOLIM4 MSS51 APOM TLCD2 ENSG00000248993 TUFT1 LETM1P1 SLC35A3 NIP7 ZNF628 FAM13B PARD3B ENSG00000277830 OSGEP C11orf91 STARD3NL PKD1L2 DNAJB13 LMX1B-DT MIA3 INPP1 LRIG2-DT VWA5B1 FN3KRP RAP1GAP2-AS1
IPCEF1 SHC2 ENSG00000250432 RPL3 LOC101927588 DAPK2-AS1 MIR432 TCF3 PTPN6 MED19 ENSG00000249519 AC010504.1 RMP64 KCNAB1 LINC02454 XPA ENSG00000280435 RNA5SP101 DYM PPP2R5A HAVCR1 ENSG00000280987 HERPUD1 F3 SNAI3-AS1
ENSG00000270177 IER3 PRDM10-DT ZNF766 XPNPEP1 SNHG19 FBXO30 ENSG00000243501 CUL5 TMEM132E-DT ARFGAP2 SLC22A5 GNPNAT1 LINC02404 GEMIN7 PCSK1 C9orf72 C6orf118 SUPT4H1 ZC3HC1 PDXDC1 AC090360.1 PPP2R5E PRIM1 FGF12
TLE6 AC009309.1 TRAF2 ENSG00000266905 AC100778.2 SBNO1-AS1 ADAM9 GAS1 ENSG00000225552 DCAKD RN7SKP101 ILF2P1 UBL4A AL355076.2 UGP2 MMP17 CENPS ENSG00000256448 ENSG00000270322 SAR1A SPHK1 ENSG00000250315 CYB5D2 VPS16 TAOK1
ZNF280B PTK6 ENSG00000278998 L3MBTL2 CP CREB3L2 GPN3 MIR4503 PRPF38A NFIB-AS1 ITFG1 VIRMA RAD23B TMF1 CDH5 SDCCAG8 IFT38 WBP1 SYTL1 SLK IFNLR1 SSBP3 TMEM232 H1-5 EMX2
UNC5B-AS1 SPTSSA ADCY4 NIF3L1 LINC02980 NCAM1-AS2 NR5A1 ITGB2 DMAC2 PDF ZFP82 ACTR2 RPLP1P9 PLPPR2 ENSG00000228835 STX8 SNORA44 ENSG00000271991 DEDD KIF20A RN7SL82P DMC1 MRPL40 YAE1-DT AQR
MCRIP2 FGF12-AS2 LOC124904642 PHAF1 TEC HOXB8 RNF5 PPT2 ZCCHC17 CLN5 ENSG00000149557 MAST1 TCERG1L LINC01625 MCEE APBB1IP AC144450.1 TNPO1 FAAH CATSPERD AC010632.1 ATR SVEP1 DIS3L-AS1 RPL35AP26
ATG7 MEIS2 AP006565.1 PCNX3 NME4 MT3 IGFLR1 BIRC3 NCKAP5-AS2 BRD9 MIR6076 LINC02735 GPC2 LMTK2 VPS9D1 AL157392.5 MIR3613 BDNF TTK IMPDH2 RBM45 GLIS3 AC008543.5 ENSG00000280852 AC021491.1
SERAC1 CSTF3 CTDSPL RPL10AP9 PIK3C2G P4HB ENSG00000224071 ACVR1 LINC03053 AC109462.2 FAM114A2 SEMG1 P3H2-AS1 ENSG00000237728 ENSG00000258571 KIF21B CLVS1 ENSG00000250678 FRMD6-AS1 YWHAQ IPPK ENSG00000265451 UBXN1 LMLN CRIM1-DT
IMPDH1 ODAPH ENSG00000254554 AKR1C3 TINF2 ERICH5 TONSL MIR1915 RBBP4 BCAS3 RNU7-156P PIK3R5 TRAPPC6A AARSD1 ORMDL3 ENSG00000274397 CEP170 CIMIP6 ERN2 SRD5A1 AC006148.1 TMEM243 NUCB2 NHERF1 MMP15
ENSG00000214189 SIK2 MIGA2 EIF2D VWA2 SCRN3 SRPK2 AC022001.3 CFAP61 MYO1H SLAMF8 RIIAD1 EMC1-AS1 NOC4L SCAND1 IFT27 AC068987.3 CHLSN CLDN14 IL18R1 MINDY1 SERBP1 PIM1 R3HDML-AS1 OPA3
MRPL44 AC087752.3 LEPROT PHACTR3 IGSF8 SPOPL LOC101927018 ENSG00000260490 CREBZF ENSG00000277752 AP001271.1 XRRA1 FNBP4 LOC100996437 MAPKAPK5 SERPINH1 LOC124903031 MIF MRPL41 AC134043.2 GPNMB LOC644169 RPL23AP79 TBC1D23 ENSG00000225940
MOSPD3 ENSG00000235013 HAVCR2 LMBRD1 AIG1 ENSG00000283563 AL163953.1 CMPK1 ANKRD50 RN7SL176P ELP1 TRAPPC2B URM1 LINC-ROR FAM32A NUP93 EIF3E ZNRF1 MICOS13 ENSG00000231529 IVD LOC101928796 ENSG00000258674 UBIAD1 ENSG00000264289
RNF150 CRLF3 LINC02833 ENSG00000276784 PRELID1 LCTL RGS9 KBTBD7 PKN2 CREB3L2-AS1 CDH2 IGF2BP1 HNRNPD TAF1C PBX4 ING2-DT ENSG00000215486 NEK7 B3GALT5-AS1 SNORA7A MAP3K5-AS1 MYRF LINC02410 DNMBP-AS1 LRRC17
CWF19L2 GBF1 ENSG00000267375 AC233728.1 ENSG00000239569 CNNM4 LINC01664 NUP155 AC100872.2 RNY3P11 CCDC12 AC100835.1 LINC01762 RBM48 NDUFAF4 ENSG00000237004 RNA5SP119 ROCK1 FIG4 ENSG00000220804 RN7SKP1 PSMG3-AS1 GNAO1 NAT10 ZNF140
PLLP SCAMP3 EBP FYN LMAN2L NEUROG2 ZNF2 AC002470.1 TLN1 LOC101927495 DPP6 FGF12-AS3 PYCARD SPNS1 SEC61G-DT ARHGEF9 NIPSNAP1 SMIM5 GFOD2 CNTNAP5 AL353708.1 BCL2L1 ZXDC CSKMT NAGA
TMEM267 DIS3L LSM4 PHKB ADGRL2 AC104123.1 ENSG00000269921 CIB2 MIR4752 ENSG00000227543 LOC107986448 ENSG00000236957 RN7SL273P ANAPC4 NOX4 AC092675.1 NDUFA13 ANKRD24 AC008738.2 AMBP MIR5188 TAC1 C6orf120 SNORD13 SCHIP1
SLC38A1 MTMR9 LINC00581 LATS1 ENSG00000223838 FAU RAPGEF2 JUP NDC1 RPL21P18 AGFG2 TOMM6 KATNBL1 ENSG00000226886 FGFR3 SP3 AL162231.2 PNP INO80 SLC35D2 LINC01605 ETV6 LINC01428 BAHCC1 ENSG00000235363
SLC24A5 UBC YBX3 PIK3R2 RFNG SEMA5A RNU6-656P TRAV36DV7 RDUR UCHL3 DYRK1B TRPC1 ENSG00000250357 CFL1 MTHFS IARS2 KLK10 RPS6KA1 SPTAN1 TSPAN18 CSRNP2 FIGNL1 ENSG00000279306 ENSG00000264914 ELMOD3
NAA40 BEND3 SMAD3-AS1 LMO2 PRKAA1 ENSG00000188185 SESN1 RRP7BP ENSG00000240935 KLF5 CHURC1 FAM174A-DT SLC12A1 TMEM14B-DT PRKCB TRMT1 RPL19P11 AC007993.2 CHIAP2 BTBD19 RNVU1-27 STRIP2 LINC00667 CELF5 MAD2L1BP
LIPC RPGRIP1L CDKAL1 HEY2-AS1 ENSG00000249743 PIP5K1C TNFAIP1 ENSG00000226435 CAV1 DPH7 PAFAH1B2P2 SDHC SNRPC NARS2 FERMT2 FAM135A KDSR CLK2 ENSG00000228323 ELP3 C12orf57 PTPN2 BZW2 PSG9 FOXRED2
SKIC3 AASDH RN7SKP284 TRIM45 PSME3IP1 NUDT21 SLC2A4RG TIAM2 PLAC1 DRC8 AC027804.1 DHODH MOGAT3 AC012366.1 PPP1CA NQO2-AS1 CHKB BLOC1S5-TXNDC5 NGRN GGNBP2 CEP95 AL161785.2 PDSS2 KLHDC9 INTS10
SCNN1B NIT2 CPVL EPHA3 FAM86B2 DHX32 LSR STRN4 ENTPD3-AS1 PLD1 ZNF625 RAD23A LINC00877 OTOG HNRNPA2B1 LCN15 MDH1B KLHL42 ENSG00000251292 RN7SL719P BMS1P4 SERF2 CCKBR LRRC1 ASTE1
AFTPH SRP68P3 ZFPM2 TRIP4 ENSG00000233509 RNF145 ENSG00000217746 GSEC KLHDC2 RPL28 DSEL AC068580.1 AC100843.1 CRYGS NME9 SFTPC ITPKB-IT1 FPGS PDXDC2P-NPIPB14P ENSG00000228015 STT3A PYURF TIPIN ABAT NMRAL2P
TSLIG3C SYMPK VPS51 ENSG00000197099 SUDS3 TGM4 ARHGEF10L LANCL2 ABHD11 GSE1 PELI2 EMG1-1 WDR4 RNVU1-19 RAD9B ASPHD2 SUMO2P12 GIT1 EGR3 APOB CPSF4 DOCK4 AL450468.2 FO680682.1 RPN1
AC011468.5 NLGN4X ENSG00000256514 SGPP2 RALBP1 LINC00358 LRRC3-DT SETMAR PRPF40A NIFK DCP1B AGBL2 MT-TQ ROMO1 MIR924HG RHO GLRA1 ENSG00000265402 PSTK CNIH2 SCARB1 TP53RK SPCS3 MYH11 ENSG00000275015
PNRC1 EEF1AKMT3 BLOC1S1 DGAT2-DT SUMO2P16 AC090692.1 TMIE CENPK BAP1 SLC6A13 SALL1 SLF2 AL132712.1 NR4A3 AC022916.4 LINC02221 TFPT SPC24 LRP11-AS1 AMMECR1 ENSG00000225746 ATP2A1 ADD3-AS1 MT-TF C11orf96
KCTD15 THOP1 CYP2R1 BEX4 ERCC4 AC010761.2 ENSG00000267280 AC093503.1 MAP1A ESYT1 ENSG00000254860 GPR137C LMNA ENSG00000223935 ASGR1 SHISAL2B ENSG00000279140 LRRC49 AC008897.2 KIAA0825 ABCD3 KIRREL3 CCDC171 CCDC181 PLCE1-AS2
BIRC2 CFTR MRPL9 PCID2 ENSG00000236900 BCL7C LRCH4 NSMCE1-DT CFAP46 ENSG00000230630 CEP135 ENSG00000233487 PTPN4 MMADHC-DT PPP6R3 HS1BP3 SCGB1D1 LOC124902062 ENSG00000278050 AL353801.3 IRAK1BP1 TBC1D2 MAFA LOC101929662 PLEKHA7
SLC16A9 PPME1 TMEM127 SMC3 FREM2 LINC02541 ANP32E GTF2I SNAPC5 ZBTB49 ZNF335 IGF2-AS GPHRA CCDC190 CCDC59 VDR BPHL ZNF711 FBN1-DT ALKBH3 ZNF268 ENSG00000276496 ENSG00000227532 BBLN GCNT2
TNFRSF19 TMEM51-AS2 H2BC6 CFAP20DC-AS1 PTOV1-AS1 SDAD1 MIR4674 AC110285.5 TGFB3 RPL31P25 AC010201.1 TEX10 RASSF3-AS1 ENSG00000258457 SEPTIN7P1 LOC105377543 WDR86-AS1 ENSG00000250972 DCLRE1C ADCY7 ENSG00000260000 SNX33 NFIX TMEM9 LINC02408
GPN1 CYTH3 RNU7-27P CLEC16A E2F6 VANGL2 DEF6 HBEGF PLCB3 TMPO-AS1 MEPCE ATP6AP1-DT RN7SL521P PCDH7 SLC71A1 KIN ADHFE1 DAGLB HEXIM1 TULP1 ENSG00000255267 S1PR5 RNU2-71P MRPL33 ENSG00000260498
KMT2E EFCAB5 PARP8 RHCE WAC RBM27 ENSG00000267059 KNOP1 EYS SAMD14 HSD17B12 RAB27B MFSD12 AC106894.1 VIRMA-DT NEURL1-AS1 CFAP99 DDX39A ODAD1 ZNF48 CYP2T1P YBX2 LRRK1 PRRG4 SVOPL
PFKFB4 CDK16 AC145285.3 GLYCTK MIR3617 PITRM1 SNORD25 NDUFAF3 ADARB2 VDAC1 EID3 CACTIN ID4 UBXN2B TRAJ52 SRSF3 LRCH1 IFFO1 GRAMD2B LHX4 AC091062.1 ADIPOR2 COPS7B C1orf56 EDF1
NRK TNFSF15 ABCC1 ALYREF DICER1-AS1 BRME1 ZNF367 ADAMTS15 POMT2 PTBP3 MRPS27 STRADA MOV10 GJA4 YPEL1 ENSG00000280364 AL035420.3 MRPL17 NPFFR1 ZNF620 AUP1 ENSG00000204709 AC079384.1 LGALS14 GALNT6
HARBI1 CACNA1G-AS1 ARMC5 LCLAT1 CARD6 C1orf105 NUP42 RBM33 CEMP1 LINC01479 WNT11 LZIC KDM8 FLRT3 CBFA2T2 TBCCD1 POT1 ZEB2-AS1 EPOR ENSG00000250103 KIF1B ARHGAP4 ZNF785 PRIM2 RAB3B
BICRA RTL10 DYNLL2-DT PRMT2 SLC6A2 CDC7 ENSG00000258655 NCOR1 ZBTB44-DT ENSG00000251161 CD99 DPYSL5 SLC25A40 CAMK1G GTPBP6 CAPS2 AL023803.3 FOXN1 LTN1 ST7L UQCC6 MSRB1 MRFAP1 TAGLN3 DNAAF10
ENSG00000248184 CAPZA1 ETFBKMT ENSG00000235008 HPS6 SYCE2 TRAF3IP3 NDRG1 ZNF565 E2F4 GJD2-DT AC079349.1 ILRUN ENSG00000249773 HBD TNKS ENSG00000225506 ENSG00000180385 ASTN2 IFT88 PATJ CDK5RAP1 ETS2 CNBD2 UBE2V1P4
AC079447.1 SLCO2B1 PGD PRUNE2 PDZK1IP1 ENSG00000179277 ZBBX BUB3 TCEAL8 GUCD1 NUP205 LINC01843 TPM4 NXPH4 ENTPD6 MRFAP1L2 KLHL11 ENSG00000258256 MFGE8 DPP3P2 KCNK2 CEP41 ENSG00000228265 KDM4A HILPDA
POM121L2 MLLT6 ATPSCKMT NHP2 ZMYM2 PIBF1 CA11 CHN2 THSD7A ENSG00000267550 EXD3 CCDC90B ENSG00000256500 SLC8A1 AC009110.1 CRX RIMOC1 RNA5SP44 TMEM266 SNRPF-DT ENSG00000280104 PRKCQ ENSG00000225098 SENP8 KLHL26
Z94721.1 TMEM242 ARRDC4 IGFBP6 VRK3 MYADM TAL1 ENSG00000266013 TRIP11 AC011491.3 AP003086.2 SLC71A3P SERPING1 ENSG00000257433 MIXL1 HMGCS1 SERINC3 CNR1 MAML3 PRSS35 CCDC134 SV2B EIF2S1 KLHL35 MAPK14
CPD PSIP1 TRUB1 H2AC10P SLC13A3 ASB14 PVR ENSG00000260342 SEZ6L HOXA13 SKIC8 FANCI VPS37B LOC124902709 SEMA3F PHLDA1-AS1 STRAP ENSG00000273171 PHLDB1 NFU1 ENSG00000215146 DIP2C PTPRE MIR5002 GABARAPL1
NTAQ1 LOC105376805 ISG20L2 TMPO CDRT15P3 KCTD1 AREG TTC33 TRIM68 AF129075.2 TMEM183A ATP6AP2 LOC124900397 SPEF2 HNRNPU SYBU C3orf85 YWHAH SCPEP1 CD101-AS1 AC100788.1 GPR19 HOOK2 AOC4P ARL14EPL
MRPS33 SKAP1 SPRYD4 HINT3 CDYL-AS1 CPED1 THAP9 NRARP MRPL42 ZNF563 FIP1L1 KHDC4 KRT17 HDAC4 TRAJ59 GBX2 AC008705.2 CCNF SESN3 TBC1D15 AC074286.1 ENSG00000249898 IGSF9 CST13P LRRC55
AC064836.3 DNAJC30 NDUFS1 ACSF2 RNPEP OR13C1P CDC73 AC245014.3 MAN2B1 CAGE1 TAPBPL ENSG00000235595 PRKCG ENSG00000271888 RGS8 GPR137 LOC101929609 ENSG00000277583 ARL2 ZFP1 CHILL1 ENSG00000230695 ABCA15P ACOT8 EFHC1
EGFLAM RNU4-38P ERI3-IT1 ENSG00000279122 MGLL ENSG00000235636 USP47 ENSG00000254635 ENSG00000186743 TXLNG LRRC78P ANKRD46 AC106739.1 FP325332.1 ZNF334 ZNF667 STRN3 SOCS6 GRIA1 LRWD1 ACTR3 IGBP1 CSNK1A1 PPOX RPL34-DT
CCDC102B TRIM36 FKBP10 TTYH3 AC013726.1 HIGD2A NAMPTP1 AC010776.2 CREBBP XTBD1 TYRO3 CKAP5 ENSG00000241397 FAM193A LEMD1 LINC01511 ENSG00000230913 ADSL LOC100287808 LHX6 C21orf58 RAP1GDS1 CABP1-DT SGTA ZNF260
ENSG00000283208 LINC00454 MVD ZNF804B KRT19P2 ANO3 AC078980.1 HSPA8 TSPAN8 NUP153 KANSL1-AS1 USP7 ATOSB AC091887.1 LINC-PINT SULT1A2 DGKB MIR4487 RDH11 NAA38 CHD7 CASTOR1 SYNJ2 FBLIM1 CASC3
AC243585.2 HEXD STRN TAS2R7 ENSG00000259319 PANK1-AS1 ENSG00000260475 ATXN1L STRBP AHCYL2 ANKRD52 SS18 ENTREP1 AMN1 ACVR2B-AS1 ID3 EIF5 PRDM4 CHKB-DT VPS39 TAF1D SLC27A1 RABGGTA TNFRSF1A IL12A-AS1
MYO7A CDX2 USP14 ASNS GTF3C3 DENND4C SUPT7L CTXN2 ZNF721 RNA5SP219 MLLT1 NDUFB4 MIR3131 ENSG00000256566 TPST2 YBEY NR2F1-AS1 FKBP3 LETM2 EIF3G TNPO3 ZNF253 CDIPTOSP TSPEAR TPK1
DDX39B CUL7 ENSG00000262691 GATA3 TRAJ26 CD2BP2 SPAG6 DUSP1 GPBAR1 ORC3 RPH3A ENSG00000249740 CCND1 GALNT18 YLPM1 ENSG00000267737 STXBP6 NEUROD4 ENSG00000225216 GNG5 CRYZ TRAPPC3 AL359792.1 DFFA FTX
TXNL4A PDE3A GP2 AP003501.1 NACAD AC105429.1 IL17RB TUBG1 RPL13A AP005137.2 SEC61B PLEKHG2 ENSG00000235501 RAB37 MPP2 KLRG1 YWHAB CLDND1-AS1 ADPRS ENSG00000237934 SRRD SMIM29-AS1 CWC25 PPAT ENSG00000271849
AC087500.2 SOX6 SPECC1L-ADORA2A CHD9 PRKG1 WARS1 USP39 GRIN1 TPCN1 AL136172.1 ENSG00000261439 RNPC3 GNAI2P2 ISG20 KRT5 MNT SYNPO2 DNAJC19 YES1 RPS27AP18 CLDN8 CARNMT1 DKC1 MTIF3 LARS1
ACYP2 ENSG00000226355 PNRC1-DT ACO2 DIABLO NEMP2-DT BRPF3 AC024267.6 AC087477.5 ZDHHC15 MIR4638 ENSG00000218274 XNDC1N LINC00240 BMI1 SRBD1 MIR3928 SOD2 SMUG1 ADSS1 GARNL3 ECE2 RNU1-58P LINC02024 ISY1-RAB43
ENTPD1-AS1 REEP2 ENSG00000279320 ENSG00000251638 EHD3 AC090826.2 CC2D2B RORA-AS1 MIR4767 AL031848.1 TSPAN10 MGAT5B AC027601.3 CYP20A1 KMT2C CDC42EP3 CA13 SIRAL2 TRBV20OR9-2 LURAP1 MIER1 RBPMS LMNB1-DT CD27-AS1 TMEM41B
MAP1LC3A ENSG00000242147 MSGN1 FAM8A1 ENSG00000250387 SLC3A2 RELT RPL4 SLC19A3 DDX11-AS1 SNORD60 TSHZ2 GPR149 IMPA1 FGGY PPP1R9A IQCK CYSRT1 ZBTB25 MED20 ENSG00000257599 ENSG00000279069 ANKFY1 SFXN2 MYO5B
NOL4 ENSG00000258446 CLGN NME7 USP48 UBA52 GLB1 HOXB3 OGA AGTR1 RNF10 AGPAT3 PCMTD2 BFSP1 UCKL1 GADD45G CENPX EGLN3 ENSG00000273796 AL354861.3 LINC01254 CCDC124 RAC1 NDUFA11 XPC
ID2 RNVU1-3 LOC107984643 AC010163.1 HLA-DPB1 FHL1P1 RBBP6 SUN1 AC025810.1 HDIP1 CRIM1 ERP27 DPH3 TSLIG2 CLCNKA LOC124900470 SLU7 MELTF RPL13AP17 AC118755.1 MAP3K21 LINC01191 ENSG00000250238 TMED1 FZD4-DT
AMZ2 ENSG00000266978 AC022182.1 TSNAXIP1 LTBP3 SP4 LOC101928618 ENSG00000244720 FBRS THNSL2 RREB1 LIPT2 ENSG00000236352 ATAD5 ELOVL1 SLC25A30 LINC00487 APEH KIRREL3-AS3 ZFP30 ENSG00000234425 ZMYM6 MAP1S ATP5MF KIFC1
ENSG00000213964 NLRX1 EPDR1 KCNG1 PHF20L1 TACR1 CXorf58 LINC02348 TPR MIR4284 NDST4 EML3 AC087239.1 SLC35G5 LOC124902453 ZNF585B ENSG00000226864 CBR3 EIF3I TMCO2 AC243547.2 SLC25A25 ENSG00000266501 AC078850.2 ARK2C
MTHFD1L TOMM34 FALEC SLCO1B3-SLCO1B7 AKR1D1 PSD3-AS1 TGFBR2 OTUD7B LINC01537 PRR29 SMPD4P1 TMEM105 HIPK2 HMGN1P33 NDRG4 RBM34 ENSG00000228432 RECQL LOC105372143 SLC38A5 ENSG00000183308 FEM1A STARD3 TGFBR3L NPL
HIPK3 AC027449.1 NFKB1 ENSG00000266304 HYMAI ANO7 LINC02418 WDR25 LOC124900436 ZNF491 JTB LINC00391 CHRNA1 ZNF56P NAA50P2 AC109464.2 CLDN6 RAN TGDS PPAN CYCSP5 HERC3 NAA80 C2orf68 RAB6D
RAP1GAP2 WDR7 AL136164.4 ENSG00000197943 SH2D4B PAK1 BOLA1 RPS6KA2-IT1 LINC00324 KBTBD12 NME5 DUOX1 ENSG00000267299 LAMB4 CHD6 ENSG00000230138 WDR31 ENSG00000274197 IMP3 PTGER4 AC025539.1 ZBTB9 SART3 IER5L CHEK2
MIR4695 TLCD5 ZNF184 ZCCHC7 ENSG00000245552 ENSG00000273571 C20orf204 ENSG00000269514 DPP4 RNVU1-2A CDADC1 AIMP2 LOC100271832 BCL11A INSIG1 PHF14 LINC00609 LOC105372988 ING1 CTDSP1 ZNF83 ENSG00000267717 CHADL ENSG00000227014 PRICKLE2
CDC25A DCAF16 SUPT20H YAP1-DT EVA1B NR1H2 MDM4 BRD3OS BTG3-AS1 PSMD8 DDI2 ENSG00000251298 PCYT2 IL6ST-DT HPF1 CDH17 OSTF1 TCP1 XKR8 PATL1-DT ACKR2 EFNA4 EEF2KMT YIPF6 CD55
CYP1B1-AS1 DYNC2I1 SPOCK1 TUB SAMD10 ST3GAL3 ZNF169 MYO1B-AS1 SERPINB8 SPRED2 SRSF11 GRB2 AC084262.1 LRRN1 SNTA1 NUBPL RNF144A BTN2A1 SLC2A9 PCBD2 ZNF14 TMEM67 LINS1 KRTAP16-1 TXNL4B
ZNF860 COA8 CALM1 MIR3621 RWDD3 PLS3 ENSG00000224614 MYO6 CDC123 TMPRSS4 AC012081.1 CDON CAPN8 FAM187A AC116348.1 EPAS1 ATAD3B SNHG32 HOXB9 GOLM2 TMEM106C ANKRD39 SUSD4 SLC13A5 RTCA
HSPB8 CHCHD6 ZNF839 FRMD6 FGL1 ENSG00000245281 MATN1-AS1 BLOC1S5 TSPAN6 LPP ENSG00000255144 OAF KCTD2 LINC01902 MCMDC2 ESRP2 SF3B6 ENSG00000272524 UBL3 LRRC34 CNRIP1 GTF3C2-AS2 LOC115308161 DUSP13B ZNF74
CLTC CXCL1 CSF1R AL360268.1 CYSTM1 BACH1-IT1 ENSG00000259641 ENSG00000261459 MIR583HG SPRY3 CHCHD5 KYAT1 METTL25B ENSG00000248293 RNU7-1 CEACAM1 APEX1 ENSG00000232504 ZFYVE19 AC122710.2 RFX3 TIMM22 ACOT13 SFRP2 LOC105371899
HIVEP1 SEC1P H1-4 ENSG00000268870 LOC105370777 ACLY AKIP1 AC005041.3 RBMS2 ST3GAL6 PTPRB LINC01426 MCM8 PDE5A NANOS1 CNTNAP5-DT ENSG00000232022 MGAT4C ARID4B GFM2 GSTO1 STIM2 ENSG00000227482 CHST9 LINC01356
RBBP7 MTURN AKAP11 ENSG00000279446 XKR9 AC011518.1 LSM14A MRPS15 DSCAM ZNF18 HISLA FAM222A-AS1 RARB AL589642.1 AC004217.1 ENSG00000156273 COL18A1 USP40 STAM ENSG00000269755 CYBC1 ZDHHC21 ENSG00000250644 LOC105372321 SECISBP2
MVB12A SLC25A23 LIN28B MED7 SEPTIN7P2 AP2B1 PARK7 ENSG00000275674 KIF17 RLIG1 NAV1 TIMP3 GMNC SNX30-DT ZBTB7C SELENOH AC022154.1 ENSG00000262001 HIP1R LOC100996660 GUSBP1 DTL ENSG00000280311 TMEM139 WWTR1-AS1
FAM131B ENSG00000259900 MAP3K1 KCTD12 IGLV1-44 WNT5A ST20 LRBA-AS1 FOS OTUD3 ADGRE3 NSUN7 ENSG00000270313 SAV1 ATG10 TEKT2 ENSG00000266202 UBA6-DT LOC388282 CFAP54 AC112495.1 ADGRB2 TMEM254 HCG18 LINC02724
RN7SL2 WSCD1 HOXA9 ENSG00000229782 TTC39A PARP16 CHIC2 BYSL ST7-AS2 RN7SL209P VPS29 SORBS1 LINC02166 ENSG00000261303 SPTBN1 CACUL1 ENSG00000272894 CA10 TRIO NVL PLEKHH2 FCHO1 LRIG3 THUMPD3-AS1 SHARPIN
NDUFA6 HADH RNF122 PEX3 EPS8L2 AUTS2 KDF1 NEK2-DT CCDC61 AC104036.1 TOLLIP-DT ERGIC2 ACTR3C ITGAEP1 SRSF2 AC021491.4 SHQ1 ENSG00000272617 VSIR HTRA2 BRI3BP FKBP2 MTSS1 COPS4 XPO4
ENSG00000260285 RNU6-175P SF3B2 ENSG00000271918 PLXNC1 RPS28 SFT2D3 ARFRP1 ATF6 ENSG00000272692 LINC02303 DSG1-AS1 TKFC MPIG6B ZPLD2P AC006566.1 TTI1 DYNC1LI1 SNTG1 FGFR1 FFAR2 NR5A2 VMAC NMBR ENSG00000248461
PTEN OCIAD2 KPNA5 RALGPS2 MCL1 CALM2 SHROOM4 IFT46 EXOSC10 SNHG15 BBOF1 AC104461.1 NPHP3 RPS10-NUDT3 FBXO39 DNPH1 TPCN2 ITPR2 RSPH1-DT AP003419.3 DACT2 NEDD9 SIX4 REEP6 ENSG00000259603
MMRN2 CLVS2 DTD1 AP3M1 CACNA2D4 RSPH3 KLHDC8B PDCD11 ENSG00000228938 SRPX PRKAR2A NUDT6 GPC1-AS1 SPEN SNORA57 ZNF346 ILRUN-AS1 SASS6 ENSG00000249986 NCOA5 BDKRB2 RNA5SP194 COG7 CDK11B IER2
ENSG00000225329 LINC00242 GALNT8 ARHGDIB RNA5SP260 GPATCH11 RNASE4 TSC1 LINC00426 ADCY5 ENSG00000224086 KIF15 PDXDC2P AP001046.1 TM9SF4 NUP62 ARFIP2 NPNT RNU6-999P CAB39L TBC1D8B ENSG00000257921 DDIT4 KLHL3 FREM1
ATP5F1E BRWD3 RBM14-RBM4 MAGI2-AS3 ATL2 ENSG00000260608 LINC02411 GOT2 AL138831.2 TADA3 MIIP ENSG00000218173 ZNF781 WDHD1 ST7-OT4 CLPTM1 ENSG00000213262 BCL3 GAMT PLEKHH1 TOMM40L CEP250 AC093911.1 TUBGCP6 ENSG00000279692
ZMYND8 PSMD4 IFT57 GTF2E1 ENSG00000259562 ENSG00000269749 NDUFA3 DRAXIN ARL4D AL365436.2 GSS TRAJ51 SEMA3C LIFR-AS1 TAFAZZIN ENSG00000239736 ZNF503 MAPK8IP2 CARS1 ENSG00000279575 GNRHR2 DCP1A RXRA NHLRC2 ARFGEF2
ENSG00000256100 LINC02179 NDUFC1 PRCC ENSG00000271741 PLEKHM1P1 ALG13 IFT22 ADAM28 ARHGEF18 NPRL2 RNF103-CHMP3 LY75 ENSG00000227508 B4GALT5 ENSG00000261514 MACC1-AS1 BSCL2 LAMA2 HOXA-AS3 AC027279.2 ENSG00000268790 SGTB MUS81 NADK2
TNIP2 ENSG00000259115 APOBEC3F SLC17A8 ENSG00000236021 AC011466.1 SLC38A12 AL157944.1 CDC25B GRIN2C COPB2-DT ENSG00000268163 ACTN1 TMEM9B SLC6A20 CCDC71L CROCCP3 TMEM74 KBTBD11-OT1 TMEM39A DSCR8 LINC01201 TLCD3A LINC02817 ZBTB8B
PPIA ENSG00000283332 EXO1 TECR LOC100129554 TCHP DLGAP4-AS1 AL158071.4 PLAU FIRRM MLNR LOC105370670 ARHGAP10 ENSG00000258244 SLC28A1 CD276 C6orf52 PHAX DCAF15 ENSG00000241990 ELAC2 DLG4 FBXO4 SLC45A3 ARHGAP19-SLIT1
WFIKKN1 STK38L DSTN ACTR1A ENSG00000283411 ZNF516-DT SNORA71D RPS19 TPI1P2 SAXO2 SMIM32 AC114956.1 ZNF70 ENSG00000249406 ENSG00000253380 MYL5 PTRHD1 PCNAP4 ENSG00000242536 AP001172.2 PAM RNF31 CADPS AP1S1 ENSG00000279989
USE1 CSDE1 PPP1R1C TRIM15 AC010761.5 HSPB6 ELMOD2 AL034546.1 RBMX2P1 C1RL RPL13P5 XBP1 AGPAT1 PRKAR2A-AS1 RPL6P1 MED12L ZNF644 DPEP1 SLC6A6 CASP8AP2 SLC2A10 ENSG00000273167 KAT7 AGL CRYAB
WNK1 SLC26A2 SCARNA17 CLCF1 GFER ZNF793 CD34 AKT1S1 FAM9B P2RX6 STYK1 MBTD1 GPR160 ENSG00000258380 HDDC3 RNY1P5 MANBAL ADAMTS12 ACSF3 MIR3661 COQ10A LOXL2-AS1 B4GALNT3 RHEB KDM4B
GTF3C5 NAT9 MAPKBP1 VRK1 ZNF655 HAGH HACE1 ANKH AL449266.1 TASOR2 ZC3H12C BAK1 COL9A3 CRELD2 PDE6D SCNN1A CCT6B SEPTIN2 MOB3A CASP8 RPS6KA2 ENSG00000259466 PRKG2 SLC24A1 FOXN2
FBN1 MLF1-DT NCOA3 NAB2 TRAJ60 ZNF853 OAS3 DEXI LY6S-AS1 CCND2 STC1 TCF4 GDE1 FDPS STK24 KRT1 CANT1 ZNF540 NXPH1 AC008569.1 RPS6KL1 TEKT3 CFAP44 ORMDL1P1 ZNF223
USP12 LARP4B ZNF782 IRAK4 HECTD4 CDR2-DT DDX54 TAF5 PCNX2 MTTP SOX13 DGKQ ATP13A3 NUB1 CCDC85C SPIN1 UBE3D ZZEF1 BAMBI AC090983.1 STX6 CLDN23 POLD1 AL583803.1 ISCU
HS1BP3-IT1 AL137856.1 WDR44 TCF12 ACOT9 TRIM9 ATP6V0E2-AS1 PHTF1 ALKBH7 EIF3J-DT RPS21-DT PDIK1L MIR6790 TAOK3 EVC2 KCNB2 ENSG00000227492 ZNF548 DGKA CAMTA1 TSPAN3 ENSG00000260338 SAXO1 IMMP2L AC073964.1
PC NOCT NPDC1 ZNF69 HEATR5B HAUS4 WDR35-DT APH1B AC104534.1 ENSG00000259316 TRGV7 ENSG00000255236 ENSG00000222589 MICU2 AC073508.3 MIR3147HG EMC7 TMEM259 SALL3 EMC9 FHIP1A-DT CISH MLST8 AC013394.1 ZNF843
GAPDHP53 SSH1 FSCN1 ENSG00000233225 ENSG00000259269 NR2E1 IRAG1-AS1 TM9SF2 SLC35D1 ODR4 TXK MIR7852 METTL4 ENSG00000227307 GOSR1 AL139384.2 TMSB15A GPR162 F7 KLF4 COX14 FLCN INTS6P1 TMEM160 ZFAND4
BAZ1B CHODL TRPT1 SGO1 ENSG00000240429 ARHGEF16 MPHOSPH8 SCNN1G CLK4 AC004069.1 ENSG00000137843 ENSG00000259270 ENSG00000279090 RBM12B ENSG00000229155 ENSG00000259784 NFATC1 ENSG00000166848 H3C11 LIMD1 TRIM39 CHRNA7 DAD1 ENSG00000262879 SLC38A10
SPIN2B RAD51B TOB1 LDHA CTDP1 IGHMBP2 BBX NCK2 MBP MKRN1 CD58 LYPLAL1 KLF8 ENSG00000263370 MYL6B-AS1 LOC105370532 ERV3-1 ERCC8 SEMA3G ENSG00000273106 RTEL1-TNFRSF6B BCRP2 ENSG00000248050 CRYBG2 PDZRN3
RERG ENSG00000232789 SOX8 AC145124.1 TOX HHEX IFT74-AS1 STAG3L4 AL442067.1 ENSG00000238150 ENSG00000225689 ENSG00000273062 ENSG00000273961 CCNDBP1 PLD6 IZUMO1 IL1RAPL2 MACF1 TRAJ13 ZNF737 MAP3K7 OXNAD1 LINC00562 DNM1 AC068888.2
NELFE BRK1 MUCL1 FLJ30679 LINC02906 RANBP17 CENPM AC022098.4 PIWIL3 SMOC2 ENSG00000262304 ATP5F1A ADA2 ZFP69 ERC1 TRPA1 HOXB1 KRTAP3-1 TMEM43 ENSG00000270344 CASZ1 THEM4 ZNF20 ENSG00000166272 TUBB2B
TMEM52 AC099811.5 LOC158434 ARPC1A SIRT4 SNF8 HIGD1A LOC105370455 LOC100130587 PSMG3 FAM86FP PPFIBP1 EMSY-DT CEP57 THADA AC079305.1 GLIPR1L1 AP1G1 H2BC16P WDR3 DNMT3A NEAT1 GRIK1-AS3 INSR FCRL4
ENSG00000223813 WFDC1 ENSG00000225851 DAB2 ZNF7 SEPTIN10 CLK3 EOLA1-DT LRRC75A ALG3 AP000944.1 TTC31 REC8 ABLIM3 RPS6KB2 MIR4285 COL5A1 INTS6 SMPDL3A LINC00327 SYVN1 ENSG00000245750 PDE2A MTMR8 ENSG00000259132
CDKN2AIP CCDC40 PAPOLG AADAT CSMD1 ACTR8 ENSG00000265593 DORIP1 FAM151A DCLRE1A ENSG00000236285 LIMS1 ECD ARHGAP6 PPP4R2 ENSG00000279497 SLC8A2 ENSG00000250174 IQCN CDKL5 RPS25 POGLUT1 PCED1A OXCT1 AC026471.4
AC118553.1 P3H3 DIDO1 MASP1 COG5 TEDC1 IQCB1 HOXA11-AS RNVU1-21 KDM5D MOAP1 CFAP276 TBX6 ENSG00000205794 ENSG00000283430 ASB5 KCTD16 POLDIP2 NR2F1 DECR2 AC073389.1 CLPSL1 GTF2H3 AL136301.1 SCAF1
ENSG00000258952 ATG12 CTTN EME2 RPSAP59 PKIG TSR2 EEPD1 PLEKHG1 TSPAN17 ENSG00000253483 ENSG00000261002 OXSR1 FAM76A ERO1A MTFR1 MXD4 LILRB2 PRSS2 TGM2 ATP13A4 HNRNPL ENSG00000243479 SMIM29 C17orf113
AL031668.1 LOXHD1 PRMT3 MIR4803 DAZAP2 RPL13AP18 CYBA GAPDHP51 NIPAL3 IFNAR2 AL445430.2 ENSG00000255992 SPDL1 CDK8 AL731577.2 TATDN3 SELENOW EWSR1 TMEM97 ENSG00000259053 PARP14 ENSG00000260714 UQCC5 PATL1 ASB2
CD44 LINC02532 GPX4 BMPR1B ATG4C ENSG00000233871 SPATA13 ZDHHC20 NFIL3 ENSG00000176124 LNX1-AS2 ENSG00000280032 ENSG00000230124 NR1H5P MOSMO ENSG00000251209 PRKG1-AS1 ZSWIM3 PSMD11 SPATA4 BIRC5 ARHGAP29 RHBDD2 ENSG00000272822 MAPRE3
SEC31B AP2S1 CTIF TBCA AL137802.2 HSD17B7P2 ZNF518B SNX2 MIR383 ENSG00000225510 B3GALT5 TGIF1 FXYD2 EXOC2 CTDSP2 ENSG00000232352 NID2 SON PCDHGB6 RAB40B ABI2 UNC5CL AC018653.3 MPRIP COA7
SAMD12 MN1 CLTRN PPIL3 ARMH3 P4HA2 MIR3665 SYNE1-AS1 UPF2 DEGS2 ENSG00000253330 ENSG00000248503 IPO11 GOLGA2 FPGT-TNNI3K FTCDNL1 CRYZL1 FOXRED1 ENSG00000206549 AC108066.1 CHRM5 SACS ASB16-AS1 CDH23 RYR2
ATOH8 RAPGEF4 MEF2D CNKSR2 ID2-AS1 REL-DT SENP1 SNX19 MLANA MBOAT2 PTPRS FBXW5 ANXA2R MSL3P1 ASRGL1 TASP1 RNU6-1303P RN7SL399P INPP5A ULBP3 PHF12 PPP1R3G ATP23 CCDC127 CFAP97
TMEM256 C8orf88 HACL2 ZBTB21 FGFBP3 LOC100996696 RNU6-1116P TMEM123 CWH43 STX2 MIR4491 SHPRH ZNF440 BDP1 ARPC5 DRAM2 CCDC50 LINC02317 AC067751.1 TRAJ20 ENSG00000214283 DYTN RBX1 DNAJB11 ITGB1BP2
ENSG00000235645 RAD51 GCHFR LAD1 ZSCAN10 LOC124900275 SNORD1C PICK1 ENSG00000225981 ZNF547 LINC01931 MAFTRR COMMD9 SEC63 ADAMDEC1 FADS2 AP002761.2 PRKN PPP2R5D ENSG00000276089 SNRPA1 LOC124900238 CHD9NB MIR4256 PRKAB2
CEP164 LINC00629 SLC16A14 NLGN2 PIP4K2B LMBRD2 STARD5 UBQLN1-AS1 MAN1C1 NUFIP2 ABCE1 GRM7 PYGB NR2C2 GSTM4 DHX8 MIR1302-3 TMEM168 LINC02149 SLC20A2 LONP2 SRP68P1 DBP RAPGEF5 Z98752.4
RAB40A ENSG00000224366 MIR4453HG FAM86HP ANXA4 SRSF7 SEMA4D RNU6-574P RHOA MED23 MIR3143 SV2C RYR3 DENND5A POLDIP3 SPINT1 STIL PSMC3IP AEBP2 ENSG00000242598 NEK11 KANSL1 CNIH4 CCDC162P TRAF3IP2
TLX3 OR52W1 LRRC58 IQCH-AS1 MRGPRG-AS1 G0S2 ABRAXAS2 SHOC2 LINC00612 CEBPA KANK3 IGF1R STK11IP PFAS WDR90 AC112907.3 PIGK RHOT1 RNU6-883P AC022537.1 STIP1 MATR3 SEMA6C FAM86DP ENSG00000244627
FLOT1 NDUFB3 AC100791.3 HBS1L AC009509.2 NUDT22 KXD1 FGF14-AS2 GCAT MCM3 IFT172 ENSG00000254275 PIAS1 ANK3 SBNO2 DCX CYTH1 ZNF431 PARVA ECI2-DT GHRHR ZNF112 RPE GON7 PLCH1
MYO1B AC008268.1 AOAH TIMMDC1 BLTP3B-DT SNORD42B GLYR1 AP000350.5 LRRC27 CCDC74A SNORD48 HOXA6 TMEM214 ZNF701 FERMT1 AC108448.1 ZNF615 YARS2 NUDT7 TMT1A FAM111A PROS1 ENSG00000213438 CYB561D2 SH3GL2

Factor: PDX1 (pancreatic and duodenal homeobox 1)
